Organism: Arabidopsis thaliana
Source: Gene Ontology annotations
Aspect: biological process
Evidence codes: IBA biological aspect of ancestor; IDA direct assay; IGI genetic interaction

Genes annotated directly (1):
- mSFC1 (Mitochondrial substrate carrier family protein): acts upstream of or within, IGI with SGD:S000003856 PMID:12527366; IDA PMID:32329787 | involved in, IBA

Further genes annotated to more specific terms (3):
DIC3, UCP5, DIC2

GO term: succinate transport
The directed movement of succinate, the dianion of ethane dicarboxylic acid, into, out of or within a cell, or between cells, by means of some agent such as a transporter or pore.
Identifier: GO:0015744
Parent terms: is a C4-dicarboxylate transport
Child terms with annotated genes: succinate transmembrane transport (4)
